Organism: Candida parapsilosis CDC317
Source: Gene Ontology annotations
Aspect: molecular function
Evidence codes: IEA electronic annotation

Genes annotated directly: enables, IEA (10):
- VMA5 (H(+)-transporting V1 sector ATPase subunit C)
- VMA7 (H(+)-transporting V1 sector ATPase subunit F)
- CPAR2_212610 (H(+)-transporting V0 sector ATPase subunit e)
- VMA4 (H(+)-transporting V1 sector ATPase subunit E)
- STV1 (Stv1p)
- CPAR2_202660 (H(+)-transporting V0 sector ATPase subunit c'')
- VMA11 (H(+)-transporting V0 sector ATPase subunit c')
- CUP5 (H(+)-transporting V0 sector ATPase subunit c)
- VMA10 (H(+)-transporting V1 sector ATPase subunit G)
- VMA13 (H(+)-transporting V1 sector ATPase subunit H)

GO term: proton-transporting ATPase activity, rotational mechanism
Enables the transfer of protons from one side of a membrane to the other by a rotational mechanism according to the reaction: ATP + H2O + 4 H+(in) => ADP + phosphate + 5 H+(out).
Identifier: GO:0046961
Synonyms: hydrogen ion transporting ATPase activity, rotational mechanism
Parent terms: is a proton transmembrane transporter activity; is a ATPase-coupled monoatomic cation transmembrane transporter activity; is a ATPase activity, coupled to transmembrane movement of ions, rotational mechanism
